Organism: Homo sapiens
Source: Enrichr library Rummagene kinases
Set type: gene sets mined from supplementary tables of open-access papers
Resource: https://rummagene.com/

Genes (112):
MCTP2, HK2, PRKACB, NXF3, UBOX5, LY75-CD302, GGT1, LY75, TRIM38, VLDLR, RBM15B, GGA1, TRIB1, KMO, PLPP3, CPD, DUSP4, TNFRSF11B, MAFF, KRT15, CRTAM, BLTP2, HDAC11, GGT3P, ACADVL,
ST6GAL1, NDRG1, DSC2, ACSF2, RPS6KA5, GRB7, GGTLC2, MED1, TMPRSS2, RNF123, NPR3, FAM222B, PKD1, GPR137, ATG2A, MB, SLC8B1, MNT, ZMYM2, FASN, KLF5, DEPDC5, PIH1D1, MED15, SYN2,
GGTLC1, SPAG5, EGFR, PRSS8, DHRS3, DEPP1, ALAS1, CRAT, PTPRF, ITPKC, CEACAM21, TRPM4, TGIF1, EGR1, ZSCAN2, MSMB, MAB21L4, MACROD1, RPL19, FOXO1, SPRY4, TRIM62, COL9A2, HACL2, COL15A1,
WSB1, FOXF1, PRSS22, CLN3, CATSPERB, LDLR, PXDN, JUN, TRAF4, SNED1, DLGAP4, MICALL2, GGT2P, PADI2, YEATS2, ELF3, CDR2L, STARD3, HLA-DOB, INPP5D, SYT17, IRF8, HNRNPL, BCL11A, NR1H2,
GGTLC3, ERAL1, TJP3, BDKRB2, KLHL24, DDIT4, ERBB2, ZFP36L1, SUPT6H, SPRY1, KRT7, IER2

Set: PMC7333309-12920 2020 749 MOESM3 ESM.xlsx-S3 BC Pathway signatures-HER2 Genes ERBB2
Study: PMC7333309
